# right ventricular compact myocardium morphogenesis (GO:0003226)

Organism: Mus musculus
Source: miEAA, GO Annotations indirect mature

microRNAs (5):
- mmu-miR-181a-5p
- mmu-let-7b-5p
- mmu-miR-297a-5p
- mmu-miR-30e-5p
- mmu-miR-340-5p
